microRNA set: FAR/SIN/STRIPAK complex (GO:0090443)
Species: Mus musculus
Database: miEAA, GO Annotations indirect mature

microRNAs (5):
mmu-miR-15a-5p, mmu-miR-206-3p, mmu-miR-21a-5p, mmu-miR-340-5p, mmu-miR-374b-5p
